retinopathy
Homo sapiens, Harmonizome dataset GeneRIF Biological Term Annotations

Any disease or disorder of the retina. (Experimental Factor Ontology, EFO_0003839)

Set type: biological term
Association: gene-biological term associations from literature-supported statements describing functions of genes
Measurement: association by literature curation

Genes (185):
ABCA4, ACAD9, ACE, ADIPOQ, AGER, AGK, AGT, AGTR1, AIRE, AKR1B1, AKR1B10, ALB, ALDH2, ALMS1, ANG, ANGPT1, ANGPT2, AOC3, APLN, APLNR, APOA1, APOE, ARHGAP22, ARMS2, ATP6AP2,
ATXN1, B4GALT2, BDNF, BEST1, BMP4, BTC, C1QTNF5, CASP14, CCL2, CCL5, CCN1, CCN2, CD59, CDH5, CFB, CFH, CHN2, CNR1, COL4A5, CORT, CPT1A, CPT1C, CPVL, CRP, CXCL10,
CXCL12, CXCL8, CXCL9, CYBA, CYP2C19, EDN1, ENG, ENO2, ENPP2, EPO, FAAH, FABP2, FCN3, FDPS, FGF2, FGF21, FLT1, FZD4, GDNF, GHRL, GHSR, GLO1, GSTM1, GSTT1, HADHA,
HBA1, HDAC9, HGF, HIF1A, HLA-A, HLA-B, HLA-DQA1, HLA-DQB1, HLA-DRB1, HMGB1, HP, ICAM1, IFNG, IGF1, IGF1R, IGFBP3, IL10, IL17A, IL18, IL1R1, IL6, INS, ITGA2, ITGB3, KCNV2,
KIT, KITLG, LAMP2, LIPG, LRP5, LTA, MAPK3, MIR195, MLXIPL, MME, MMP10, MMP2, MMP9, MTHFR, MYO7A, NAA15, NAMPT, NDP, NEUROD1, NFKB1, NOS2, NOS3, PF4, PGF, PLXDC1,
PLXDC2, PLXND1, PML, PON1, PON2, POSTN, PPARG, PRKCB, PRKCD, PRL, PROM1, PSMD9, PTGS2, PTX3, RBP4, RCVRN, RDH5, REN, ROBO1, ROBO4, ROCK2, RXRG, SELE, SELL, SEMA3A,
SEMA3E, SERPINE1, SERPINF1, SERPINF2, SIRT1, SLC2A1, SLIT2, SOD1, SOD2, SORD, SP1, SPARC, SST, SUCNR1, SUMO4, SUV39H2, TCF7L2, TEAD4, TEK, TERT, TGFB1, THBS2, TIMP3, TLR4, TNC,
TNF, TNFRSF11B, TRPM1, UTS2, VASH1, VCAM1, VDR, VEGFA, VPS13B, VWF
